GO0004527 exonuclease activity
Homo sapiens, miEAA, miRWalk GO mature

microRNAs (27):
- hsa-miR-193b-5p
- hsa-miR-222-3p
- hsa-miR-375-3p
- hsa-miR-877-3p
- hsa-miR-30d-5p
- hsa-miR-342-5p
- hsa-miR-183-5p
- hsa-miR-193b-3p
- hsa-miR-34a-5p
- hsa-miR-1260a
- hsa-miR-186-5p
- hsa-let-7b-5p
- hsa-miR-30e-5p
- hsa-miR-124-3p
- hsa-miR-324-3p
- hsa-miR-24-3p
- hsa-miR-26b-5p
- hsa-miR-615-3p
- hsa-miR-484
- hsa-miR-1229-3p
- hsa-miR-320a-3p
- hsa-miR-7-5p
- hsa-miR-455-3p
- hsa-miR-215-5p
- hsa-miR-30a-5p
- hsa-miR-192-5p
- hsa-miR-1-3p
